Organism: Homo sapiens
Source: ChIP-Atlas target genes
Method: ChIP-seq peaks within 1 kb of the transcription start site, averaged over public experiments; at most 1,000 genes are listed

Genes ranked by mean peak score (152):
STAT6 CASC3 TEX19 CYP4F11 WASF2 GPR137 YJU2 CATSPERG ARSA ZNF233 NRSN2 ZNF773 CCN1 SPDYE14 SPDYE10 ARHGAP24 GCDH COL6A1 OBSL1 INHA MC5R TSHZ2 SPRING1 RNFT2 POLR2J3
ZNF566 ZNF790 FOXK1 ZNF829 ZNF568 ZNF527 VWA7 PTPRU COQ8B CD300A NTNG2 FOXS1 ARFGEF2 ZNF383 PRRT4 ZCCHC24 ZNF571 ZNF565 ZNF540 ZNF146 GDF5 CEP192 RASD2 BCL9 RAB7B
CABIN1 CADM4 ZSCAN22 TNFSF9 SCN1B ATXN7L2 CIC RAB5B NECTIN2 GHR ADGRG1 LYPD5 SRFBP1 SMAP2 NDUFA2 IK RIMBP3 BRD7 EIF1 BAG6 SUPT7L SLC4A1AP ZNF850 TXLNB NME1-NME2
NME1 WSCD1 CHRFAM7A CXCL2 PCSK1N TMEM98 ACTN2 ZNF471 UBE2QL1 CHD4 ELOVL2 MAP4 GAGE8 GAGE2E GAGE2D GAGE13 ZNF71 CHRNA7 ANP32E RABGAP1L PRKAR1A ODAD2 PLK5 CCDC187 SEMA6D
SYNCRIP RNF220 ZNF260 PKM NOD2 ZNF546 SRSF7 SMG7 SDR42E2 UBE2I ZNF567 CPPED1 DHRS13 HEXIM1 YBX3 DPF1 ECE1 DEDD IRX3 TRIP4 OPN4 ATP9A DDX41 CA11 PLPPR2
SLC6A6 SIRT5 ZYG11B C2CD2 ZNF687 TMEM114 ZNF529 ZNF382 PLD3 C19orf47 ASGR2 CCDC59 SPACA6 ERRFI1 EFHC1 SELL CPN2 SNX8 TSC22D3 NCBP2L FRA10AC1 ZNF345 TBXA2R SNAP47 JMJD4
RBSN PRLH

Factor: ZNF248 (zinc finger protein 248)
